Gene set: larynx cancer
Species: Homo sapiens
Database: Harmonizome dataset GWASdb SNP-Disease Associations
Description: A respiratory system cancer that is located_in the larynx. (Human Disease Ontology, DOID_2596)
Link: http://jjwanglab.org/gwasdb/gwasdb2/gwasdb2/go_trait/DOID:2596
Set type: disease
Association: gene-disease associations by manual GWAS curation
Measurement: genetic association by data aggregation from genome-wide association and other genetic association studies

Genes (14):
ADH1B, ADH7, HELQ, NAA25, ADH1C, RBMS3, COL5A3, MSH5, CWF19L1, IL33R, HELZ2, FCRL5, SAXO5, OPRD1
